GO term: negative regulation of intestinal phytosterol absorption
Species: Gallus gallus
Database: Gene Ontology annotations
Description: Any process that stops, prevents, or reduces the frequency, rate or extent of the directed movement of phytosterols into the blood by absorption from the small intestine.
Identifier: GO:0010949
Parent terms: is a negative regulation of intestinal lipid absorption
Regulates: negatively regulates intestinal phytosterol absorption
Aspect: biological process
Evidence codes: IEA electronic annotation

Genes annotated directly (2):
- ABCG8 (ATP binding cassette subfamily G member 8): involved in, IEA
- ABCG5 (ATP binding cassette subfamily G member 5): involved in, IEA
